leukocyte migration
Rattus norvegicus, Gene Ontology annotations

The movement of a leukocyte within or between different tissues and organs of the body.

Identifier: GO:0050900
Synonyms: immune cell migration; immune cell trafficking; leucocyte migration; leucocyte trafficking; leukocyte trafficking
Parent terms: is a immune system process; is a cell migration
Child terms with annotated genes: leukocyte migration involved in immune response (3); leukocyte migration involved in inflammatory response (25); leukocyte chemotaxis (133); cellular extravasation (42); diapedesis (8); mononuclear cell migration (108); myeloid leukocyte migration (116)
Aspect: biological process
Evidence codes: IBA biological aspect of ancestor; IEA electronic annotation; IEP expression pattern; IMP mutant phenotype; ISO sequence orthology; ISS sequence or structural similarity; TAS traceable author statement

Genes annotated directly (11):
- Aimp1 (aminoacyl tRNA synthetase complex-interacting multifunctional protein 1): involved in, IEA; ISO
- Ccr5 (C-C motif chemokine receptor 5): involved in, TAS PMID:12403770
- F2rl1 (F2R like trypsin receptor 1): involved in, ISS; IEA; ISO
- Icam1 (intercellular adhesion molecule 1): involved in, TAS PMID:12183646; ISO
- Itga4 (integrin subunit alpha 4): involved in, IEA
- Itga7 (integrin subunit alpha 7): involved in, IBA
- Itgb7 (integrin subunit beta 7): acts upstream of or within, ISO | involved in, IBA; IEA
- Sele (selectin E): involved in, IEP PMID:7544926
- Sell (selectin L): involved in, IEA
- Selp (selectin P): acts upstream of or within, ISO | involved in, IMP PMID:12377736
- Tcam1 (testicular cell adhesion molecule 1): involved in, IEA

Genes annotated directly: acts upstream of or within, ISO (15):
- Tnf (tumor necrosis factor)
- Il1b (interleukin 1 beta)
- Ankrd22 (ankyrin repeat domain 22)
- Itga6 (integrin subunit alpha 6)
- Ccl25 (C-C motif chemokine ligand 25)
- Pde4d (phosphodiesterase 4D)
- Pde4b (phosphodiesterase 4B)
- Podxl (podocalyxin-like)
- Madcam1 (mucosal vascular addressin cell adhesion molecule 1)
- B4galt1 (beta-1,4-galactosyltransferase 1)
- Nkx2-3 (NK2 homeobox 3)
- Axdnd1 (axonemal dynein light chain domain containing 1)
- Cd34 (CD34 molecule)
- Dbh (dopamine beta-hydroxylase)
- Elane (elastase, neutrophil expressed)

Genes annotated directly: involved in, ISO (5):
Rock1, Selplg, Add2, Msn, Foxj1

Further genes annotated to more specific terms (202):
AABR07028902.1, Abcc1, Adam8, Alox5, Ano6, Anxa1, Aoc3, Arhgef5, Artn, Asb2, Bsg, C3, C5, C5ar1, Cadm1, Calca, Ccdc92, Ccl1, Ccl11, Ccl12, Ccl19, Ccl2, Ccl20, Ccl21, Ccl24,
Ccl3, Ccl4, Ccl5, Ccl7, Ccr1, Ccr2, Ccr3, Ccr6, Ccr7, Cd177, Cd209d, Cd24, Cd99, Cd99l2, Cdc42, Ch25h, Chga, Chst4, Cklf, Cmtm4, Cnr2, Coro1a, Coro1c, Crk, Crkl,
Crtam, Csf3r, Ctsg, Cx3cl1, Cx3cr1, Cxadr, Cxcl1, Cxcl10, Cxcl11, Cxcl12, Cxcl13, Cxcl16, Cxcl17, Cxcl2, Cxcl3, Cxcl6, Cxcl9, Cxcr1, Cxcr2, Cxcr3, Cxcr5, Cyp7b1, Dapk2, Dock8, Dpep1,
Edn2, Edn3, Ednrb, Emp2, Enpp1, Eps8, Epx, Ext1, F11r, Fam3d, Fcer1g, Fcgr2a, Fer, Ffar2, Flt1, Fut4, Fut7, Gas6, Gata3, Gba1, Gbf1, Gcnt1, Ggt5, Gnai1, Golph3,
Gp2, Gpr15, Gpr15lg, Gpr183, Gpr25, Gpr35, H2bc1, Hsd3b7, Icam2, Ifng, Il16, Il17a, Il17ra, Il17rc, Irak4, Itga1, Itga9, Itgal, Itgam, Itgb1, Itgb2, Jagn1, Jam2, Jam3, Jaml,
Kcnn4, Kit, Lbp, Lep, Lgals3, LOC134481532, Lrp12, Lyst, Mcoln2, Mdk, Mmp2, Mmp9, Msmp, Myo1g, Myo9b, Nedd9, Ninj1, Nlrp12, Np4, Nup85, Pdgfb, Pecam1, Pf4, Pik3ca, Pikfyve,
Pla2g1b, Plec, Plg, Podxl2, Ppia, Ppial4d, Ppib, Prcd, Prex1, Prkca, Prtn3, Ptafr, Ptn, Ptpro, Rac1, Ror2, Rpl13a, Rps19, Rtn4, S100a8, S100a9, S1pr1, Sbds, Scg2, Sirpa,
Slamf1, Slamf8, Slamf9, Slc12a2, Spn, Spns2, Spp1, Srp54a, Stat5b, Syk, Tafa4, Tbx21, Tgfb2, Tnfsf11, Trem1, Trem3, Trim55, Trpm2, Trpm4, Umod, Vav1, Vav3, Vcam1, Vegfa, Wdr1,
Wnk1, Xcl1
